influenza
Danio rerio, Alliance of Genome Resources disease annotations

A viral infectious disease that results in infection, located in respiratory tract, has material basis in Influenzavirus A (Alphainfluenzavirus), has material basis in Influenzavirus B (Betainfluenzavirus), or has material basis in Influenzavirus C (Gammainfluenzavirus), which are transmitted by droplet spread of oronasal secretions during coughing, sneezing, or talking from an infected person. It is a highly contagious disease that affects birds and mammals and has symptom chills, has symptom fever, has symptom sore throat, has symptom runny nose, has symptom muscle pains, has symptom severe headache, has symptom cough, and has symptom weakness.

Identifier: DOID:8469
Synonyms: flu; grippe; influenza with non-respiratory manifestation; influenza with other manifestations
Parent terms: is a respiratory system disease; is a Orthomyxoviridae Infections
Child terms with annotated genes: swine influenza (2); avian influenza (5)
Evidence codes: IEA electronic annotation

Associated genes (44):
- apcs (amyloid P component, serum): marker via orthology, IEA based on CRP (Hsa)
- cat (catalase): implicated via orthology, IEA based on CAT (Hsa)
- ccr11.1 (chemokine (C-C motif) receptor 11.1): implicated via orthology, IEA based on CCR5 (Hsa)
- ccr2 (C-C motif chemokine receptor 2): implicated via orthology, IEA based on CCR5 (Hsa)
- cd209 (CD209 molecule): marker via orthology, IEA based on CD209 (Hsa)
- crp3 (C-reactive protein 3): marker via orthology, IEA based on CRP (Hsa)
- crp4 (C-reactive protein 4): marker via orthology, IEA based on CRP (Hsa)
- crp5 (c-reactive protein, pentraxin-related 5): marker via orthology, IEA based on CRP (Hsa)
- crp6 (C-reactive protein 6): marker via orthology, IEA based on CRP (Hsa)
- crp7 (C-reactive protein 7): marker via orthology, IEA based on CRP (Hsa)
- duox (dual oxidase): marker via orthology, IEA based on DUOX1 (Hsa)
- gbgt1l1 (globoside alpha-1,3-N-acetylgalactosaminyltransferase 1, like 1): implicated via orthology, IEA based on ABO (Hsa)
- gbgt1l9 (globoside alpha-1,3-N-acetylgalactosaminyltransferase 1, like 9): implicated via orthology, IEA based on ABO (Hsa)
- hbba2 (hemoglobin, beta adult 2): implicated via orthology, IEA based on HBB (Hsa)
- ifitm1 (interferon induced transmembrane protein 1): implicated via orthology, IEA based on IFITM3 (Hsa)
- il13 (interleukin 13): marker via orthology, IEA based on IL13 (Hsa)
- il15 (interleukin 15): implicated via orthology, IEA based on IL15 (Hsa)
- il1fma (interleukin-1 family member A): implicated via orthology, IEA based on IL1RN (Hsa) | marker via orthology, IEA based on IL1RN (Hsa)
- mbl2 (mannose binding lectin 2): implicated via orthology, IEA based on Sftpd (Rno)
- mhc1uba (major histocompatibility complex class I UBA): marker via orthology, IEA based on HLA-G (Hsa)
- mhc1uma (major histocompatibility complex class I UMA): marker via orthology, IEA based on HLA-G (Hsa)
- mhc1zba (major histocompatibility complex class I ZBA): marker via orthology, IEA based on HLA-G (Hsa)
- mhc1zca (major histocompatibility complex class I ZCA): marker via orthology, IEA based on HLA-G (Hsa)
- mhc1zda (major histocompatibility complex class I ZDA): marker via orthology, IEA based on HLA-G (Hsa)
- mhc1zea (major histocompatibility complex class I ZEA): marker via orthology, IEA based on HLA-G (Hsa)
- mhc1zfa (major histocompatibility complex class I ZFA): marker via orthology, IEA based on HLA-G (Hsa)
- mhc1zja (major histocompatibility complex class I ZJA): marker via orthology, IEA based on HLA-G (Hsa)
- mhc2d8.45b1 (major histocompatibility complex class II d8.45b1): implicated via orthology, IEA based on HLA-DRB1 (Hsa)
- mhc2dab (major histocompatibility complex class II DAB gene): implicated via orthology, IEA based on HLA-DRB1 (Hsa)
- mhc2dbb (major histocompatibility complex class II DBB gene): implicated via orthology, IEA based on HLA-DRB1 (Hsa)
- mhc2dcb (major histocompatibility complex class II DCB gene): implicated via orthology, IEA based on HLA-DRB1 (Hsa)
- mhc2dgb (major histocompatibility complex class II DGB gene): implicated via orthology, IEA based on HLA-DRB1 (Hsa)
- mxa (myxovirus (influenza) resistance A): implicated via orthology, IEA based on MX1 (Hsa)
- mxb (myxovirus (influenza) resistance B): implicated via orthology, IEA based on MX1 (Hsa)
- ppiaa (peptidylprolyl isomerase Aa (cyclophilin A)): implicated via orthology, IEA based on PPIA (Hsa)
- ppiab (peptidylprolyl isomerase Ab (cyclophilin A)): implicated via orthology, IEA based on PPIA (Hsa)
- ppifa (peptidylprolyl isomerase Fa): implicated via orthology, IEA based on PPIA (Hsa)
- saa (serum amyloid A): marker via orthology, IEA based on SAA1 (Hsa)
- si:ch211-241b2.5 (si:ch211-241b2.5): marker via orthology, IEA based on CD274 (Hsa)
- tlr2 (toll-like receptor 2): marker via orthology, IEA based on TLR2 (Hsa)
- tnfa (tumor necrosis factor a (TNF superfamily, member 2)): marker via orthology, IEA based on TNF (Hsa)
- tnfb (tumor necrosis factor b (TNF superfamily, member 2)): marker via orthology, IEA based on TNF (Hsa)
- tnfrsf1a (tumor necrosis factor receptor superfamily, member 1a): marker via orthology, IEA based on TNFRSF1A (Hsa)
- zgc:174904 (zgc:174904): marker via orthology, IEA based on CD209 (Hsa)

Further genes annotated to more specific terms (5):
ace2, ptgs2a, ptgs2b, aicda, pik3cg
